Organism: Mus musculus
Source: MSigDB 2026.2.Mm, GO biological process

Members (25):
Scp2, Insig2, Scap, Insig1, Mbtps2, Paqr3, Fdps, Gpr146, Akt1, Mbtps1, Abcg4, Srebf2, Sec14l2, Mapk1, Chlsn, Prkaca, Cyp7a1, Pck1, Kpnb1, Qki, Srebf1, Npy1r, Gnai1, Abcg1, Fgf1

Gene list: GOBP_POSITIVE_REGULATION_OF_CHOLESTEROL_BIOSYNTHETIC_PROCESS
positive regulation of cholesterol biosynthetic process
Exact source: GO:0045542
